GTEx eQTL 2025
Organism: Homo sapiens
Source: Harmonizome
Significance values for all gene-SNP pairs testing likelihood that SNP affects gene expression

CEP192 (chr18_13143193_T_C_b38; SNP on Chromosome 18 (Genotype Tissue Expression, rs492458))
LRPAP1 (chr4_3508235_A_C_b38; SNP on Chromosome 4 (Genotype Tissue Expression, rs11729369))
CYP4F12 (chr19_15691876_C_T_b38; SNP on Chromosome 19 (Genotype Tissue Expression, rs626223))
DDTL, GSTT2B (chr22_23924680_G_A_b38; SNP on Chromosome 22 (Genotype Tissue Expression, rs5760120))
AMER2 (chr13_25116530_C_T_b38; SNP on Chromosome 13 (Genotype Tissue Expression, rs9511639))
LNPK (chr2_175999943_T_A_b38; SNP on Chromosome 2 (Genotype Tissue Expression, rs1839007))
KCP (chr7_128918277_TCA_T_b38; SNP on Chromosome 7 (Genotype Tissue Expression, rs79233100))
SCAI (chr9_125056019_C_T_b38; SNP on Chromosome 9 (Genotype Tissue Expression, rs11792367))
FAM47E-STBD1 (chr4_76270443_A_G_b38; SNP on Chromosome 4 (Genotype Tissue Expression, rs4859654))
SYT13 (chr11_45276048_T_C_b38; SNP on Chromosome 11 (Genotype Tissue Expression, rs7124508))
ITGB3BP (chr1_63480593_A_G_b38; SNP on Chromosome 1 (Genotype Tissue Expression, rs12754236))
ORAI2, LRWD1 (chr7_102424608_G_A_b38; SNP on Chromosome 7 (Genotype Tissue Expression, rs6958795))
LARS1 (chr5_146126685_C_T_b38; SNP on Chromosome 5 (Genotype Tissue Expression, rs1395277))
MIA (chr19_40777460_C_G_b38; SNP on Chromosome 19 (Genotype Tissue Expression, rs2233159))
PLA2R1 (chr2_160005583_G_A_b38; SNP on Chromosome 2 (Genotype Tissue Expression, rs2667004))
VAMP1 (chr12_6473533_T_A_b38; SNP on Chromosome 12 (Genotype Tissue Expression, rs2532486))
TOMM7 (chr7_22822564_G_A_b38; SNP on Chromosome 7 (Genotype Tissue Expression, rs2270107))
ZRSR2 (chrX_15802333_C_A_b38; SNP on Chromosome X (Genotype Tissue Expression, rs5934279))
SLC43A3 (chr11_57439604_A_G_b38; SNP on Chromosome 11 (Genotype Tissue Expression, rs2584858))
SLC25A37 (chr8_23499451_A_G_b38; SNP on Chromosome 8 (Genotype Tissue Expression, rs56009477))
TRIM63 (chr1_26106228_C_T_b38; SNP on Chromosome 1 (Genotype Tissue Expression, rs61776580))
LEPROT (chr1_65421825_C_G_b38; SNP on Chromosome 1 (Genotype Tissue Expression, rs9436737))
ZNF175 (chr19_51589568_C_G_b38; SNP on Chromosome 19 (Genotype Tissue Expression, rs1054328))
PILRB (chr7_100375779_G_A_b38; SNP on Chromosome 7 (Genotype Tissue Expression, rs6965458))
TRIM27 (chr6_28913378_C_G_b38; SNP on Chromosome 6 (Genotype Tissue Expression, rs3130841))
SSR4 (chrX_153796101_G_C_b38; SNP on Chromosome X (Genotype Tissue Expression, rs6643794))
CLU, SCARA3 (chr8_27723991_C_G_b38; SNP on Chromosome 8 (Genotype Tissue Expression, rs7828682))
NFRKB (chr11_129884773_T_C_b38; SNP on Chromosome 11 (Genotype Tissue Expression, rs2303662))
GUCA1B (chr6_42217826_A_C_b38; SNP on Chromosome 6 (Genotype Tissue Expression, rs9471809))
ST20-MTHFS (chr15_79886310_T_C_b38; SNP on Chromosome 15 (Genotype Tissue Expression, rs62027997))
